Organism: Homo sapiens
Source: miEAA, GO Annotations indirect mature

microRNAs (204):
hsa-miR-1-3p, hsa-miR-103a-3p, hsa-miR-106a-3p, hsa-miR-106a-5p, hsa-miR-106b-5p, hsa-miR-107, hsa-miR-1185-1-3p, hsa-miR-1185-2-3p, hsa-miR-1193, hsa-miR-122-3p, hsa-miR-1224-3p, hsa-miR-1225-5p, hsa-miR-124-3p, hsa-miR-1244, hsa-miR-1245b-3p, hsa-miR-1249-5p, hsa-miR-1251-3p, hsa-miR-1261, hsa-miR-127-3p, hsa-miR-1277-5p, hsa-miR-1281, hsa-miR-1301-3p, hsa-miR-1321, hsa-miR-1324, hsa-miR-149-3p,
hsa-miR-15a-5p, hsa-miR-15b-5p, hsa-miR-16-5p, hsa-miR-17-5p, hsa-miR-1827, hsa-miR-185-5p, hsa-miR-186-5p, hsa-miR-1910-3p, hsa-miR-1910-5p, hsa-miR-195-5p, hsa-miR-196a-3p, hsa-miR-1976, hsa-miR-202-5p, hsa-miR-208a-5p, hsa-miR-208b-5p, hsa-miR-20a-5p, hsa-miR-20b-5p, hsa-miR-215-3p, hsa-miR-2467-3p, hsa-miR-2682-5p, hsa-miR-26b-5p, hsa-miR-29a-3p, hsa-miR-29b-3p, hsa-miR-29c-3p, hsa-miR-302a-3p,
hsa-miR-302b-3p, hsa-miR-302c-3p, hsa-miR-302d-3p, hsa-miR-302e, hsa-miR-3065-3p, hsa-miR-3121-5p, hsa-miR-3130-3p, hsa-miR-3133, hsa-miR-3150b-3p, hsa-miR-3166, hsa-miR-3194-5p, hsa-miR-328-5p, hsa-miR-34b-5p, hsa-miR-3612, hsa-miR-3663-5p, hsa-miR-3671, hsa-miR-3682-5p, hsa-miR-3688-3p, hsa-miR-3688-5p, hsa-miR-3714, hsa-miR-371a-5p, hsa-miR-371b-5p, hsa-miR-372-3p, hsa-miR-372-5p, hsa-miR-373-3p,
hsa-miR-373-5p, hsa-miR-378a-5p, hsa-miR-421, hsa-miR-424-5p, hsa-miR-4253, hsa-miR-4270, hsa-miR-4275, hsa-miR-4279, hsa-miR-4281, hsa-miR-4306, hsa-miR-432-3p, hsa-miR-433-3p, hsa-miR-4441, hsa-miR-4449, hsa-miR-4450, hsa-miR-4470, hsa-miR-4481, hsa-miR-4485-5p, hsa-miR-449c-5p, hsa-miR-4506, hsa-miR-450b-5p, hsa-miR-4510, hsa-miR-4514, hsa-miR-4524b-3p, hsa-miR-4644,
hsa-miR-4667-3p, hsa-miR-4688, hsa-miR-4692, hsa-miR-4693-3p, hsa-miR-4695-5p, hsa-miR-4703-3p, hsa-miR-4705, hsa-miR-4709-5p, hsa-miR-4719, hsa-miR-4722-3p, hsa-miR-4722-5p, hsa-miR-4728-5p, hsa-miR-4731-3p, hsa-miR-4731-5p, hsa-miR-4739, hsa-miR-4743-3p, hsa-miR-4745-5p, hsa-miR-4756-5p, hsa-miR-4773, hsa-miR-4784, hsa-miR-4789-5p, hsa-miR-4790-3p, hsa-miR-4793-3p, hsa-miR-4801, hsa-miR-4802-3p,
hsa-miR-486-3p, hsa-miR-490-5p, hsa-miR-497-3p, hsa-miR-497-5p, hsa-miR-503-3p, hsa-miR-5047, hsa-miR-5089-5p, hsa-miR-512-3p, hsa-miR-5197-5p, hsa-miR-519d-3p, hsa-miR-520a-3p, hsa-miR-520b-3p, hsa-miR-520c-3p, hsa-miR-520d-3p, hsa-miR-520e-3p, hsa-miR-520g-3p, hsa-miR-520h, hsa-miR-526b-3p, hsa-miR-544a, hsa-miR-545-3p, hsa-miR-548aa, hsa-miR-548ac, hsa-miR-548an, hsa-miR-548ap-3p, hsa-miR-548as-3p,
hsa-miR-548bb-3p, hsa-miR-548d-3p, hsa-miR-548h-3p, hsa-miR-548t-3p, hsa-miR-548z, hsa-miR-5589-5p, hsa-miR-5683, hsa-miR-6077, hsa-miR-6127, hsa-miR-6129, hsa-miR-6130, hsa-miR-6131, hsa-miR-6133, hsa-miR-616-5p, hsa-miR-619-5p, hsa-miR-640, hsa-miR-650, hsa-miR-6506-5p, hsa-miR-6511a-5p, hsa-miR-6516-5p, hsa-miR-6721-5p, hsa-miR-6727-3p, hsa-miR-6743-5p, hsa-miR-6747-3p, hsa-miR-6754-5p,
hsa-miR-6758-5p, hsa-miR-676-3p, hsa-miR-6773-3p, hsa-miR-6778-3p, hsa-miR-6782-3p, hsa-miR-6785-5p, hsa-miR-6790-3p, hsa-miR-6797-5p, hsa-miR-6807-5p, hsa-miR-6808-5p, hsa-miR-6821-3p, hsa-miR-6838-5p, hsa-miR-6843-3p, hsa-miR-6848-3p, hsa-miR-6849-3p, hsa-miR-6856-5p, hsa-miR-6857-5p, hsa-miR-6862-5p, hsa-miR-6883-5p, hsa-miR-6888-3p, hsa-miR-6893-5p, hsa-miR-7-5p, hsa-miR-7106-5p, hsa-miR-7156-3p, hsa-miR-765,
hsa-miR-767-5p, hsa-miR-7845-5p, hsa-miR-93-5p, hsa-miR-940

microRNA set: uridine transmembrane transporter activity (GO:0015213)
